microRNA set: NANP
Species: Homo sapiens
Database: miEAA, miRTarBase mature

microRNAs (23):
- hsa-miR-2467-3p
- hsa-miR-3934-3p
- hsa-miR-6499-3p
- hsa-miR-1827
- hsa-miR-218-5p
- hsa-miR-6854-5p
- hsa-miR-4768-3p
- hsa-miR-4659b-5p
- hsa-miR-650
- hsa-miR-4433a-3p
- hsa-miR-3612
- hsa-miR-455-3p
- hsa-miR-6516-5p
- hsa-miR-3670
- hsa-miR-4695-5p
- hsa-miR-3664-3p
- hsa-miR-4257
- hsa-miR-6511a-5p
- hsa-miR-4659a-5p
- hsa-miR-377-5p
- hsa-miR-4537
- hsa-miR-6086
- hsa-miR-1910-3p
